Organism: Homo sapiens
Source: Rat Genome Database disease ontology annotations
Evidence codes: IAGP association of genotype and phenotype

Genes annotated directly (1):
- NONO (non-POU domain containing octamer binding): IAGP PMID:27550220

Further genes annotated to more specific terms (1):
- ZIC3 (Zic family zinc finger 3)

Disease: Congenital Heart Defects, X-Linked
Identifier: DOID:9006385
Parent terms: is a X-linked monogenic disease; is a congenital heart disease
Child terms with annotated genes: visceral heterotaxy 1 (1)
